Organism: Mus musculus
Source: Gene Ontology annotations
Aspect: biological process
Evidence codes: ISO sequence orthology; ISS sequence or structural similarity

Genes annotated directly (1):
- Gja1 (gap junction protein, alpha 1): involved in, ISS; ISO

Further genes annotated to more specific terms (250):
Actr10, Actr1a, Actr1b, Adcy10, Agbl4, Agtpbp1, Ak7, Ank3, Ap3b1, Ap3b2, Ap3d1, Ap3m1, Ap3m2, Ap3s1, Ap3s2, App, Aqp4, Arhgap21, Arl3, Arl8a, Arl8b, Armc10, Armcx1, Armcx2, Armcx3,
Armcx6, Arrb1, Atg16l1, Atg5, Bbs1, Bbs12, Bicd1, Bicd2, Bicdl1, Bicdl2, Bloc1s1, Bloc1s2, Bloc1s3, Bloc1s4, Bloc1s5, Bloc1s6, Borcs5, Borcs6, Borcs7, Borcs8, Bsn, Caly, Camsap3, Ccdc39, Ccdc40,
Ccdc57, Ccdc88c, Cdc42, Cep131, Cfap221, Cfap43, Cfap45, Cfap53, Cfap54, Cilk1, Clip3, Cln3, Copg1, Cttn, Cwh43, Daw1, Dctn2, Dlg2, Dnaaf11, Dnaaf19, Dnaaf2, Dnaaf3, Dnaaf4, Dnah1, Dnah11,
Dnah5, Dnah9, Dnai1, Dnajb13, Dpcd, Drc4, Dst, Dtnbp1, Dydc1, Dync1h1, Dync1i1, Dync1i2, Dync2h1, Dync2i1, Dync2i2, Dync2li1, Dynll1, Dynlt2b, Flot2, Fuz, Fyco1, Gmnc, Grk2, Hap1, Hdac6,
Hif1a, Hnrnpu, Hps1, Hsbp1, Hspa8, Hspb1, Htt, Ift122, Ift140, Ift172, Ift20, Ift22, Ift25, Ift27, Ift38, Ift43, Ift46, Ift52, Ift54, Ift56, Ift57, Ift70a1, Ift70a2, Ift70b, Ift74,
Ift80, Ift81, Ift88, Intu, Invs, Iqub, Jhy, Katnip, Kif13a, Kif13b, Kif16b, Kif17, Kif1a, Kif1b, Kif1c, Kif21a, Kif21b, Kif27, Kif28, Kif2a, Kif3a, Kif3b, Kif5a, Kif5b, Kif5c,
Kifap3, Kifbp, Kifc1, Kifc2, Klc1, Klc2, Klc3, Klc4, Kxd1, Lca5, Lca5l, Madd, Mak, Map1a, Map1b, Map2k1, Map6, Mapk8ip3, Mapt, Mecp2, Mgarp, Mreg, Myo5a, Nde1, Ndel1,
Nefh, Nefl, Nefm, Nek10, Neto1, Nherf1, Nme5, Nme7, Odad3, Odad4, Ofd1, Pafah1b1, Pcm1, Pex14, Prkcz, Pura, Rab17, Rab1a, Rab21, Rab27b, Rabgef1, Rasgrp1, Rfx3, Rhot1, Rhot2,
Ropn1l, Rpgr, Rsph1, Rsph14, Rsph3b, Rsph4a, Rsph9, Septin9, Sfpq, Snapin, Sod1, Spag16, Spag17, Spag6l, Spast, Spef2, Spg11, Spg7, Ssna1, Ssx2ip, Stard7, Stau1, Stau2, Stk36, Sun1,
Sun2, Sybu, Syne2, Terf2, Tmem108, Tmem201, Tmem230, Trak1, Trak2, Trim46, Ttc21a, Ttc21b, Ttll1, Tub, Tuba1a, Tulp3, Ubb, Uchl1, Ulk4, Vamp7, Vangl1, Wasf1, Wdpcp, Wdr19, Wdr35

GO term: microtubule-based transport
A microtubule-based process that results in the transport of organelles, other microtubules, or other cellular components. Examples include motor-driven movement along microtubules and movement driven by polymerization or depolymerization of microtubules.
Identifier: GO:0099111
Parent terms: is a transport
Child terms with annotated genes: epithelial cilium movement involved in extracellular fluid movement (57); transport along microtubule (196); microtubule-based protein transport (19)
